Organism: Homo sapiens
Source: UniBind robust binding sites (part 6 of 9)
Method: ChIP-seq peaks with a well-placed motif match, within 1000 bases of a transcription start site; from most of the collection's experiments

Genes with a site, most supported first, continued:
GABRA5, OCA2, ENSG00000256951, ENSG00000291058, AC174469.1, ENSG00000259300, TJP1, AC022613.2, GREM1-AS1, AC009268.3, EMC4, DPH6, DPH6-DT, AC078909.1, RASGRP1, ENSG00000175779, ENSG00000278621, FSIP1, LOC105370941, BMF, PLCB2, DNAJC17, ZFYVE19, SPINT1, SPINT1-AS1,
VPS18, DLL4, CHAC1, AC020661.4, LTK, LOC105370791, MGA, SPTBN5, LOC105370792, CAPN3, ZNF106, MAPDA, LCMT2, EIF3J, EIF3J-DT, SHF, GATM, AC025580.3, ENSG00000179362, FBN1, FBN1-DT, GALK2, COPS2, ENSG00000259467, RPL32P30,
AP4E1, ENSG00000273674, MIR4713HG, LYSMD2, AC023906.3, GNB5, ENSG00000259577, MYO5C, ARPP19, WDR72, ENSG00000280362, ENSG00000285253, TCF12-DT, HNRNPA3P11, ENSG00000261265, ALDH1A2, SLTM, MYO1E, FAM81A, AC009560.1, HERC1, MIR422A, CIAO2A, TRIP4, SPG21,
SLC51B, RASL12, SNORA24B, IGDCC4, DPP8, HACD3, SLC24A1, INTS14, SNAPC5, MIR4512, SKOR1, AC009292.2, ENSG00000271232, GLCE, KIF23, KIF23-AS1, RPLP1, LINC02205, UACA, LRRC49, CT62, GRAMD2A, PARP6, CELF6, ENSG00000273025,
ARIH1, ENSG00000261423, LINC02259, ADPGK, NPTN-IT1, INSYN1, UBL7, UBL7-DT, AC105020.6, CSPG4, ENSG00000187812, ENSG00000291009, AC027243.2, RCN2, AC090181.2, HMG20A, LOC101929457, ENSG00000290664, TBC1D2B, SH2D7, CIB2, IDH3A, DNAJA4, DNAJA4-DT, SKIC8,
AC090607.5, CHRNB4, MTHFS, AC015871.7, FAH, ARNT2-DT, ABHD17C, LOC128071545, EFL1, HDGFL3, SEC11A, AKAP13, MIR7706, AC021739.2, ACAN, FANCI, ENSG00000259441, ANPEP, MIR3174, TTLL13, ENSG00000261147, UNC45A, SLCO3A1, ST8SIA2, LOC124903615,
AC012409.4, SCDAL, ENSG00000291301, SYNM, ENSG00000259475, ENSG00000259341, ADAMTS17, SPATA41, AC090907.3, SELENOS, TM2D3, ENSG00000289028, ENSG00000290010, HBQ1, FAM234A, ARHGDIG, DECR2, RAB11FIP3, PIGQ, ENSG00000282907, WFIKKN1, WDR90, ENSG00000228201, RHOT2, ENSG00000279255,
CCDC78, HAGHL, CIAO3, MSLN, GNG13, LMF1, AC009041.1, CACNA1H, UQCC4, TELO2, AL031705.1, IFT140, JPT2, NME3, MEIOB, RPL3L, SNORA10, RPS2, ENSG00000255198, SNORA78, TBL3, ENSG00000277602, SYNGR3, NTHL1, TSC2,
MLST8, AC009065.7, PGP, DNASE1L2, AC009065.1, TEDC2, ENSG00000260874, AC106820.4, ATP6V0C, ENSG00000259784, KCTD5, ENSG00000279901, SRRM2-AS1, SRRM2, ELOB, AC092117.1, PRSS33, ZG16B, ENSG00000289222, FLYWCH1, BICDL2, ZNF205, OR1F1, ZNF200, DNASE1,
TRAP1, TFAP4, GLIS2, CORO7-PAM16, CORO7, ENSG00000285952, EEF2KMT, AC026458.2, AC012178.1, ENSG00000261617, DEXI, RMI2, RSL1D1, ENSG00000263307, ERCC4, LINC02130, AC009152.6, XYLT1, NOMO2, RPS15A, CCP110, ENSG00000258186, RRN3P1, EEF2K, POLR3E,
GGA2, NDUFAB1, PALB2, DCTN5, PLK1, CHP2, PRKCB, IL4R, AC106739.1, KATNIP, GTF3C1, TPRKBP2, LOC124903670, AC145285.6, ATP2A1, ATP2A1-AS1, NFATC2IP, SLC7A5P1, ENSG00000288632, SEZ6L2, AC093512.1, TBX6, GDPD3, SGF29P2, TBC1D10B,
ENSG00000280137, ZNF747, ZNF747-DT, ENSG00000261459, ZNF764, MIR762, SETD1A, AC135048.3, HSD3B7, PHKB, ITFG1, SIAH1, ENSG00000287469, CBLN1, SYNAGE, CNEP1R1, LOC124900375, MIR6771, BRD7, AC007493.2, CYLD, CYLD-AS1, MIR3181, AC009166.1, HNRNPA1L3,
AC026462.4, FTO, ENSG00000245694, ENSG00000259725, LOC105371279, SLC6A2, GNAO1, GNAO1-DT, BBS2, ENSG00000205361, ENSG00000291095, ENSG00000205360, ENSG00000259923, NUP93, NUP93-DT, AC009090.3, MMP15, CFAP263, NDRG4, GOT2, ENSG00000245768, CDH8, CDH11, ENSG00000246898, CMTM3,
NAE1, B3GNT9, NOL3, PLEKHG4, TPPP3, CARMIL2, ENKD1, C16orf86, ENSG00000261884, SLC12A4, ZFP90, LOC124903808, VPS4A, PDF, EXOSC6, DDX19A, DDX19A-DT, ST3GAL2, FCSK, ENSG00000279123, HYDIN, MARVELD3, AC009097.2, ZNF821, PMFBP1,
ZFHX3-AS1, LINC01572, ENSG00000279591, LOHAN2, GLG1, LDHD, LOC100506281, TMEM231, AC025287.2, VAT1L, MAF, GCSH, ENSG00000260643, ENSG00000284512, ENSG00000289067, MIR6504, ENSG00000279681, ENSG00000288554, OSGIN1, RNA5SP432, AC040169.4, ENSG00000260410, RN7SL381P, GINS2, COX4I1,
EMC8, ENSG00000279907, IRF8, AC092723.3, LINC02135, ENSG00000268754, LINC00917, MTHFSD, FLJ30679, ENSG00000243705, FBXO31, MIR6775, SLC7A5-AS1, BANP, RNF166, CTU2, ANKRD11-AS3, CPNE7, DPEP1, CDK10, LINC02166, VPS9D1-AS1, VPS9D1, ZNF276, PRDM7,
RPH3AL-AS1, VPS53, GEMIN4, DBIL5P, NXN, INPP5K, PITPNA-AS1, RILP, MIR22, RTN4RL1, HIC1, ENSG00000279340, SMG6, SRR, MNT, CLUH, RAP1GAP2-AS1, SPATA22, HASPIN, ZZEF1, CYB5D2, ANKFY1, ARRB2, ZMYND15, CXCL16,
VMO1, RNF167, SLC25A11, CAMTA2, AC004771.3, ENSG00000262678, NUP88, RPAIN, NLRP1, WSCD1, TEKT1, ALOX12, ENSG00000215067, RNASEK, ENSG00000267047, ENSG00000267532, SLC16A11, RPL7AP64, SLC2A4, ACAP1, AC113189.1, TNFSF13, AC016876.3, EFNB3, DNAH2,
ENSG00000214999, ALOX12B, MIR4314, ALOXE3, ENSG00000288993, CCDC42, AC118755.1, AC005323.1, LINC00670, MYOCD, HS3ST3B1, ENSG00000179277, AC093484.2, SNORD49A, ZNF287, ZNF624, AC098850.2, PLD6, MED9, SREBF1, GID4, ATPAF2, ALKBH5, ENSG00000289213, SACK1G,
MAPK7, AKAP10, MEIS3P2, NATD1, ENSG00000289453, MAP2K3, KCNJ12, ENSG00000266673, LOC124903956, ENSG00000263368, SARM1, AC002094.4, PIGS, SEZ6, NUFIP2, AC104564.4, CORO6, AC104984.1, AC011840.3, ENSG00000279431, ENSG00000248121, ENSG00000290395, ENSG00000290928, TEFM, RAB11FIP4,
AC003101.2, UTP6, TMEM132E, SLFN11, SLFN13, ENSG00000267592, RASL10B, 7SK, LOC105371749, ZNHIT3, SYNRG, AC243585.2, HNF1B, LOC101929494, MIR4734, AC006449.6, MIR4726, CWC25, MIR4727, AC006441.3, PLXDC1, ENSG00000280177, FBXL20, AC005288.1, MED1,
CDK12, ERBB2, WIPF2, RARA, SMARCE1, AC073508.3, KRT23, KRT40, KRTAP3-1, AC019349.1, KRT19, KRT9, HAP1, C17orf113, KAT2A, KCNH4, HSD17B1P1, COASY, CNTNAP1, EZH1, BECN1, PSME3, MIR6781, PTGES3L-AARSD1, RUNDC1,
PTGES3L, RNU6-406P, MIR2117HG, MIR2117, DUSP3, MPP3, TMEM101, LSM12, HDAC5, ATXN7L3-AS1, SLC25A39, LOC124904009, MEIOC, ADAM11, GJC1, EFTUD2, DNAAF19, AC015936.2, MIR6784, MAP3K14, ENSG00000264070, ENSG00000291175, LINC02210, LINC02210-CRHR1, KANSL1-AS1,
ARL17B, WNT9B, ENSG00000262879, CDC27, ITGB3, ENSG00000259753, NPEPPS, SCRN2, SP2, ENSG00000264920, PNPO, ENSG00000234494, SNX11, ATP5MC1, UBE2Z, RNU6-826P, AC009720.1, PPP1R9B, ACSF2, CACNA1G-AS1, ABCC3, LUC7L3, CA10, AC015813.4, ENSG00000280233,
TSPOAP1-AS1, MIR4736, LOC124904154, RAD51C, TEX14, IGBP1C, MIR454, AC091271.1, AC025048.1, CA4, ENSG00000289926, ENSG00000265262, ACE, ENSG00000279369, STRADA, CSHL1, ENSG00000285947, PRR29, ERN1, ENSG00000289957, ENSG00000265982, PRKCA, ENSG00000264630, AC006947.1, ENSG00000289877,
PITPNC1, ENSG00000279917, ENSG00000279361, BPTF, KPNA2, AMZ2, AC005332.1, WIPI1, FAM20A, SOX9, ENSG00000288605, CDC42EP4, SDK2-AS1, SDK2, TTYH2, MGC16275, BTBD17, CD300LD, ENSG00000266036, MIR3615, OTOP3, CDR2L, MRPL58, JPT1, MRPS7,
GGA3, MYO15B, WBP2, AC087289.5, FBF1, SRP68, RNF157, CYGB, AC015802.1, LOC122455342, AC005837.4, JMJD6, METTL23, LOC105371899, ENSG00000280122, LOC112268198, ENSG00000279572, TK1, AFMID, ENSG00000267624, SOCS3-DT, PGS1, LINC01978, AC100791.3, ENDOV,
RNF213-AS1, AC120024.1, RPTOR, ENSG00000289764, LOC400627, CHMP6, ENSG00000280351, AC027601.3, CEP131, ENSG00000260005, TEPSIN, BAHCC1, ENSG00000279692, CCDC137, OXLD1, AC139530.1, ENSG00000262660, MRPL12, GCGR, MCRIP1, PYCR1, NOTUM, RAC3, DCXR, DCXR-DT,
FASN, AC132872.2, MIR6787, CSNK1D, ENSG00000287737, UTS2R, HEXD, OGFOD3, FN3KRP, FN3K, TBCD, QTGAL, AC144831.1, ROCK1P1, LOC105371956, ENSG00000264189, GAPLINC, DLGAP1, LINC00667, ENSG00000264575, AP001496.2, ENSG00000265316, EPB41L3, AP001021.2, ARHGAP28,
ENSG00000266441, LAMA1, ANKRD12, NDUFV2-AS1, AP006219.1, PIEZO2, MPPE1, AP001269.4, IMPA2, ENSG00000280302, ENSG00000289550, AFG3L2, CEP76, PTPN2, MC5R, AC091588.1, RIOK3, ZNF521, AC021549.1, RNF125, ENSG00000263917, ENSG00000265008, DTNA, ZNF397, ZSCAN30,
ZNF271P, AC011815.1, COSMOC, MOCOS, ENSG00000279678, CELF4, PIK3C3, SIGLEC15, ST8SIA5, ST8SIA5-DT, HDHD2, AC102797.1, ENSG00000279367, ZBTB7C, ENSG00000286583, ENSG00000267764, RPL17-C18orf32, RPL17, SNORD58B, ACAA2, SCARNA17, ENSG00000252139, ENSG00000267322, MAPK4, RAB27B,
FECH, NEDD4L, ALPK2, ZNF532, CDH20, RNF152, AC064801.1, BCL2, ENSG00000289724, HMSD, DOK6, RTTN, LOC105372180, SOCS6, NETO1, AC090398.1, CNDP1, ENSG00000264340, ZNF516, ZNF516-DT, AC123786.3, ATP9B, ENSG00000286186, ENSG00000267409, SLC66A2,
AC090360.1, RBFA, MIER2, C2CD4C, CIMAP1D, MADCAM1, FGF22, RNF126, AC004156.1, PALM, MIR3187, R3HDM4, GRIN3B, SBNO2, STK11, ENSG00000288704, FAM174C, NDUFS7, APC2, AC012615.2, MIR1909, ABHD17A, BTBD2, MKNK2, DOT1L,
PLEKHJ1, MIR6789, SF3A2, OAZ1, ENSG00000273734, LINGO3, AC005258.2, RNU6-993P, DIRAS1, AC006538.4, SLC39A3, ENSG00000267001, SGTA, ZNF77, TBXA2R, CACTIN-AS1, APBA3, MRPL54, MATK, DAPK3, MAP2K2, FSD1, UBXN6, DPP9, KDM4B,
LOC105372253, PTPRS, HSD11B1L, MICOS13, RPL36, CATSPERD, RANBP3, RANBP3-DT, ACER1, GTF2F1, ENSG00000214347, MIR6790, CRB3, VAV1, ARHGEF18, ENSG00000267852, ZNF358, EVI5L, PRR36, MAP2K7, AC010336.1, SNAPC2, ANGPTL4, ADAMTS10, ZNF562,
FBXL12, LOC124900430, RPL10P15, PIN1, PIN1-DT, SHFL, EIF3G, AC011511.3, ICAM4-AS1, ICAM5, ICAM3, AP1M2, DNM2, MIR638, C19orf38, ENSG00000267082, ECSIT, ZNF823, ZNF433-AS1, ENSG00000257355, ZNF878, ZNF20, ZNF136, ENSG00000196826, ZNF564,
HOOK2, JUNB, DNASE2, AC020934.2, GCDH, FARSA, CALR, ENSG00000279044, LYL1, BRME1, CC2D1A, ADGRL1, AC008569.1, DDX39A, GIPC1, SLC1A6, NOTCH3, LOC124904643, PGLYRP2, ENSG00000269516, CYP4F3, CYP4F11, RAB8A, KLF2, MED26,
ENSG00000141979, SIN3B, HAUS8, MYO9B, USE1, OCEL1, ABHD8, DDA1, MVB12A, AC010319.3, PGLS, PGLS-DT, JAK3, RPL18A, ENSG00000273654, RAB3A, ISYNA1, ELL, CRTC1, COPE, DDX49, HOMER3, SUGP2, ARMC6, ENSG00000213999,
ENSG00000064489, RFXANK, BORCS8, ENSG00000280282, ENSG00000259242, PBX4, ZNF737, ENSG00000289297, ZNF430, ZNF738, ENSG00000269107, ENSG00000283201, AC092329.4, AC005394.1, PLEKHF1, C19orf12, ENSG00000289030, AC008507.2, AC005597.1, NUDT19, ENSG00000267475, ENSG00000267245, CEP89, FAAP24, GPATCH1,
ENSG00000267714, AC008738.5, LOC124904695, ZNF599, ZNF30, ENSG00000270876, LGI4, ENSG00000221857, FXYD1, ENSG00000279619, ENSG00000289845, FFAR2, KRTDAP, TMEM147, TMEM147-AS1, RBM42, COX6B1, ENSG00000226510, APLP1, ENSG00000280194, ENSG00000267786, ZNF146, ZNF565, LINC00665, ZFP82,
ZNF567, ENSG00000225975, ZNF585A, AC016590.1, AC016590.4, ZNF527, AC005625.1, RASGRP4, CAPN12, NCCRP1, ZFP36, SUPT5H, DLL3, DYRK1B, NUMBL, CYP2T1P, ENSG00000237118, CCDC97, LOC105372401, AC011462.4, B3GNT8, CIC, MEGF8, PHLDB3, ZNF223,
ZNF284, ENSG00000267173, ZNF285, PVR, APOC1, GEMIN7, PPP1R37, PPM1N, EML2, MIR330, SIX5, RSPH6A, NANOS2, NOVA2, IGFL2-AS1, PPP5C, ENSG00000269151, AC093503.2, ARHGAP35, BBC3, INAFM1, C5AR2, MEIS3, KPTN, ENSG00000268061,
NAPA, LIG1, ZSWIM9, ZNF114, ENSG00000268186, TMEM143, GRIN2D, SACK1E, AC022154.1, AC026803.2, CGB7, ENSG00000283251, AC008687.3, C19orf73, PPFIA3, PTH2, SLC17A7, RPL13A, ADM5, AC011495.3, TSKS, LOC105372435, SPIB, JOSD2, LRRC4B,
SMIM47, SNORD88B, ENSG00000228674, AC011473.1, ENSG00000269681, IGLON5, ENSG00000267905, SPACA6, FPR1, ZNF841, ZNF616, LOC122539214, ENSG00000268282, ZNF845, ZNF525, ZNF761, TPM3P9, ZNF813, SEPTIN7P8, PRKCG, MIR935, TMC4, LAIR1, AC245884.8, TNNI3,
DNAAF3-AS1, ENSG00000267110, PTPRH, HSPBP1, COX6B2, NAT14, SSC5D, ZNF784, ZNF444, ZSCAN5A, ZNF805, ZNF547, TRAPPC2B, ENSG00000268133, ZNF548, ENSG00000269533, ZNF749, ZNF211, ZNF587, ZNF418, A1BG-AS1, ZNF132, ENSG00000269473, ZNF446, AC012313.7,
ZBTB45, SH3YL1, ACP1, ALKAL2, LOC105373346, ENSG00000233684, LINC01875, PXDN, AC093390.2, ENSG00000232057, MYT1L, AC019118.2, RNASEH1, RNASEH1-DT, ENSG00000286905, COLEC11, ENSG00000229550, AC010729.2, ENSG00000289191, YWHAQ, AC104794.4, CYS1, RNU7-176P, LINC00570, NTSR2,
AC012456.2, MIR3681HG, LRATD1, RN7SL104P, AC104623.1, SMC6, GEN1, AC130814.1, LINC00954, WDR35, WDR35-DT, AC012065.4, KLHL29, ENSG00000224361, FAM228B, CENPO, PTRHD1, AC013267.2, POMC, ENSG00000217643, ENSG00000286707, KCNK3, KHK, PREB, CAD,
UCN, ZNF513, FNDC4, CCDC121, GPN1, LOC105374378, WDR43, TOGARAM2, CLIP4, YPEL5, CAPN13, XDH, SRD5A2, CRIM1, CRIM1-DT, QPCT, ENSG00000235009, DHX57, MORN2, LOC375196, TMEM178A, THUMPD2, EML4, EML4-AS1, KCNG3,
HAAO, ENSG00000288886, LINC02590, PLEKHH2, PREPL, CAMKMT, ENSG00000276229, ENSG00000277809, ENSG00000276048, AC093702.1, ENSG00000228481, SOCS5, ENSG00000222005, ENSG00000239332, AC093732.2, AC093732.1, NRXN1, PSME4, ACYP2, ENSG00000289065, RNU7-172P, SPTBN1, CCDC88A, CFAP36, BCL11A,
PUS10, PEX13, SANBR, USP34, USP34-DT, EHBP1-AS1, ENSG00000288932, LGALSL, ENSG00000223935, AFTPH, ENSG00000260101, RN7SL211P, AC012370.1, ENSG00000232046, CNRIP1, GMCL1, MXD1, LINC01816, ADD2, NOTO, PRADC1, CCT7, EGR4, DUSP11, NECAP1P2,
ENSG00000234521, MRPL53, M1AP, POLE4, TACR1, ENSG00000213400, AC022210.2, RETSAT, ELMOD3, SH2D6, MAT2A, GGCX, RNF181, ENSG00000288858, USP39, SFTPB, CD8B, ENSG00000291013, ANAPC1P2, CYTOR, MIR4435-1, EIF2AK3-DT, MAL, ENSG00000233850, AC103563.2,
ENSG00000287362, ZNF514, ZNF2, ENSG00000289685, LINC03052, ENSG00000291126, ASTL, AC012307.1, AC021188.1, NCAPH, ANKRD23, FAHD2B, ENSG00000279791, C2orf92, VWA3B, CNGA3, AC092675.2, EIF5B, RNF149, MIR5696, IL1R1, LOC100631243, ENSG00000234177, ROSSALIND, ST6GAL2,
CCDC138, MALL, ACOXL, ENSG00000227992, AC017002.6, MERTK, SLC35F5, ACTR3, AC110769.2, ENSG00000231926, DDX18, ENSG00000236255, INSIG2, SCTR-AS1, PTPN4, GLI2, RNU4ATAC, ENSG00000265451, AC012508.2, ERCC3, AC068282.1, UGGT1, ENSG00000289982, KLF2P2, FAR2P2,
ENSG00000223349, ENSG00000290700, AMER3, LOC124907890, ARHGEF4-AS1, SMIM39, AC097532.2, AC097532.3, ENSG00000287463, DARS1, DARS1-AS1, CXCR4, THSD7B, ENSG00000232606, EPC2, ENSG00000231079, AC104777.1, PRPF40A, GPD2, LY75, LY75-CD302, PLA2R1, RBMS1, TANK, ENSG00000224467,
ENSG00000225813, IFIH1, GCA, SNORA70F, ENSG00000224331, AC019197.1, BBS5, ENSG00000251569, FASTKD1, SSB, METTL5, MYO3B, TLK1, DYNC1I2, ENSG00000288958, DLX1, AC104088.3, MAP3K20, ENSG00000289296, AC016737.2, RPSAP24, LINC01305, ENSG00000279884, WIPF1, CHRNA1,
HOXD13, HOXD9, HOXD1, HAGLR, MIR7704, LINC01116, LINC01117, AGPS-DT, AGPS, PRKRA, PJVK, CWC22, AC068196.1, NEUROD1, FRZB, DUSP19, NAB1, AC006460.2, STAT1, NABP1, ENSG00000288900, STK17B, HECW2, ANKRD44, ENSG00000225979,
RFTN2, PLCL1, TYW5, MAIP1, SGO2, NDUFB3, HYCC2, IMPDH1P10, FLACC1, CARF, WDR12, INO80D, PTH2R, AC012462.2, AC122136.1, PECR, TMEM169, GPBAR1, MIR6513, CATIP-AS1, ENSG00000288819, BCS1L, ZNF142, TTLL4, WNT6,
WNT10A, CDK5R2, ANKZF1, ATG9A, STK16, GLB1L, TUBA4A, TUBA4B, MIR153-1, PTPRN, SPEGNB, CHPF, TMEM198, CCDC140, RNU6-619P, WDFY1, ENSG00000286239, AC062015.1, MFF, MFF-DT, CAB39, GCSIR, NUCLEOLIN, LINC00471, KCNJ13,
NGEF, SCARNA6, UGT1A6, AC097713.3, AC114814.1, GBX2-AS1, LOC124900521, ESPNL, ILKAP, COPS9, OTOS, MIR149, GPC1-AS1, ANKMY1, DUSP28, ENSG00000219159, AGXT, BOK, LOC105373974, ING5, ENSG00000233806, TBC1D20, TCF15, PSMF1, C20orf202,
ENSG00000232528, AL117335.1, SIRPA, ENSG00000256566, PTPRA, LZTS3, ENSG00000289183, AL109976.1, DNAAF9, ADAM33, SIGLEC1, RNF24, ADRA1D, CHGB, FERMT1, BMP2, PLCB1-IT1, FLRT3, RPS10P2, KIF16B, ENSG00000202260, OVOL2, RBBP9, SLC24A3, AL136090.1,
ENSG00000287430, SLC24A3-AS1, ENSG00000226875, XRN2, AL117332.1, ENSG00000278410, FOXA2, CST13P, CST3, RNU1-23P, VSX1, NANP, ZNF337-AS1, FRG1CP, ENSG00000291100, ENSG00000282870, LOC107985433, DUSP15, PDRG1, KIF3B, ENSG00000287850, ASXL1, ENSG00000286311, LOC101929698, C20orf203,
COMMD7, ENSG00000285382, SNTA1, PXMP4, EIF2S2, MAP1LC3A, ENSG00000279253, MMP24OS, ENSG00000235214, EIF6, UQCC1, RBM39, ENSG00000289872, RNU6-937P, AL035420.3, AAR2, MYL9, TGIF2-RAB5IF, MTCL2, MROH8, RPN2, AL109614.1, SNHG11, TOP1, RN7SL615P,
EMILIN3, CHD6, ENSG00000237555, OSER1, OSER1-DT, CCN5, AL118522.1, YWHAB, AL008725.1, PABPC1L, WFDC10A, RNU6ATAC38P, DNTTIP1, WFDC3, PLTP, MMP9, CDH22, SLC13A3, AL133520.1, TP53RK, ENSG00000271784, NCOA3, ENSG00000237423, ENSG00000287335, AL121888.2,
AL121888.1, AL035106.1, ENSG00000283529, ENSG00000290421, B4GALT5, ADNP-AS1, RPL29P35, LINC01429, ENSG00000231703, ZNF217, ENSG00000287886, BCAS1, MIR4756, CYP24A1, PFDN4, MC3R, ENSG00000289199, SPO11, ENSG00000291067, PRELID3B, EDN3, ENSG00000228340, LOC105372703, ENSG00000289236, MTG2,
ENSG00000289537, GATA5, MIR1-1HG, ENSG00000174403, OGFR, OGFR-AS1, TCFL5, ENSG00000225978, HAR1B, ENSG00000274915, AL096828.5, COL20A1, CHRNA4, SLC2A4RG, MIR647, ABCC13, AP000477.2, JAM2, ATP5PF, GABPA, AP001596.1, LTN1, LINC00189, SOD1, ENSG00000234509,
CFAP298, CFAP298-TCP10L, SYNJ1, PAXBP1-AS1, OLIG2, AP000282.1, IFNAR1, ENSG00000289238, DONSON, ENSG00000159216, ENSG00000234703, LOC105369306, RIPPLY3, TTC3-AS1, ERG, LCA5L, DSCAM-AS1, FAM3B, MX2, RIPK4, ENSG00000289513, C2CD2, UMODL1-AS1, ABCG1, TFF1,
UBASH3A, PDE9A-AS1, AP001628.2, MIR6070, TSPEAR-AS1, KRTAP10-9, TSPEAR, ENSG00000289009, AL844908.2, AJ239328.1, ENSG00000289224, FTCD, LOC128092249, S100B, PRMT2, ENSG00000253481, ENSG00000290931, ENSG00000231004, CECR2, ENSG00000229492, AC007666.2, BCL2L13, ATP6V1E1, BID, DGCR5,
GSC2, HIRA, MRPL40, UFD1-AS1, C22orf39, TANGO2, PRODHLP, AIFM3, BCRP2, YDJC, PPIL2, ENSG00000224086, IGLVI-63, IGLV10-54, VPREB1, IGLVI-42, FBXW4P1, RN7SL263P, ENSG00000234928, DERL3, CABIN1, GGT5, SNRPD3, GUCD1, GGT1,
BCRP3, AL022323.2, ASPHD2, CRYBB1, ENSG00000230051, XBP1, KREMEN1, RHBDD3, EWSR1, CABP7, CABP7-DT, HORMAD2, HORMAD2-AS1, LIF-AS1, CASTOR1, TBC1D10A, RNF215, ENSG00000225774, PES1, DUSP18, SELENOM, INPP5J, PLA2G3, PATZ1, EIF4ENIF1,
AL096701.4, APOL6, FOXRED2, LOC100500719, AL022313.4, CSF2RBP1, MPST, TST, SSTR3, ELFN2, AL022315.1, PDXP, LGALS1, MIR6820, SOX10, DMC1, TOMM22, ENSG00000228274, APOBEC3F, APOBEC3H, AL031590.1, LOC124905119, RPL3, SNORD43, MGAT3,
RPL4P6, RANGAP1, TOB2, ENSG00000289841, TNFRSF13C, MPPED1, PNPLA3, SAMM50, AL031595.2, Z85994.1, ARHGAP8, PHF21B, NUP50, NUP50-DT, KIAA0930, ENSG00000235159, ENSG00000289044, CERK, LINC00898, EPIC1, TAFA5, NHIP, Z97192.4, MIR6821, SELENOO,
ENSG00000288871, MAPK11, DENND6B, SBF1, ADM2, MIOX, TYMP, CIMAP1B, ENSG00000224318, SETMAR, ENSG00000144455, ENSG00000275981, BHLHE40, GRM7, LMCD1, ENSG00000227110, AC034187.1, SETD5, CPNE9, RPUSD3, IL17RC, ENSG00000288550, FANCD2, ENSG00000291078, GHRL,
SLC6A11, ENSG00000287964, ENSG00000288969, HRH1, TSEN2, AC034198.2, RPL32, NUP210, SLC6A6, AC087591.1, LINC02011, MRPS25, CAPN7, COL6A4P1, KCNH8, UBE2E1, RPL15, NGLY1, ENSG00000223968, ENSG00000271943, KLHL25P1, CMTM8, AC097639.1, DYNC1LI1, POLE4P1,
CNOT10, UBP1, ITGA9, ENSG00000236411, CTDSPL, ITGA9-AS1, ENSG00000290076, VILL, PLCD1, ACAA1, MYD88, GORASP1, TTC21A, XIRP1, ENSG00000223797, RPL14, MRPS31P1, NKTR, ZBTB47, ENSG00000230084, KLHL40, HHATL, GASK1A, ENSG00000271192, ZNF852,
CLEC3B, SACM1L, ENSG00000230530, RTP3, ENSG00000206549, ENSG00000226074, ENSG00000284672, CAMP, ZNF589, ENSG00000164053, AC134772.1, NCKIPSD, QARS1, USP4, CAMKV, AC105935.2, SEMA3F-AS1, ENSG00000207922, HYAL1, HYAL2, TMEM115, C3orf18, DCAF1, GRM2, PARP3,
RRP9, GPR62, ENSG00000272762, DUSP7, ENSG00000280003, WDR82, GLYCTK, STAB1, NT5DC2, TKT, CACNA2D3, DENND6A, DENND6A-DT, AC137936.1, FHIT, FEZF2, CADPS, THOC7, TMF1, MITF, GPR27, ENSG00000285708, PROK2, LOC105377156, AC112219.2,
ENSG00000278934, PDZRN3, ZNF717, CHMP2B, RIOX2, AC026100.1, CLDND1, CLDND1-AS1, DCBLD2, AC091212.1, TOMM70, CD47, ENSG00000242242, RMP64, NEPRO-AS1, BOC, ATP6V1A, AC108693.2, COX17, CFAP91, ENSG00000285585, HGD, GOLGB1, ENSG00000288868, IQCB1,
EAF2, ILDR1, PARP9, DTX3L, PDIA5, SEC22A, UMPS, ENSG00000288713, SLC12A8, MIR5092, SNX4, LOC105374312, ENSG00000284660, LOC124909426, UROC1, PLXNA1, PRR23E, SEC61A1, RAB43, CNBP, LOC105374101, H1-10, H1-8, CARMIL2P1, LOC124906284,
ENSG00000249846, COL6A5, PIK3R4, TMEM108, BFSP2-AS1, TOPBP1, ENSG00000291042, RYK, STAG1, STAG1-DT, SLC35G2, ESYT3, RASA2-IT1, PAQR9, PAQR9-AS1, AC093001.2, ENSG00000240216, TM4SF1, TM4SF1-AS1, ENSG00000244541, ENSG00000244265, RNA5SP145, LINC01487, SSR3, AC092944.1,
SHOX2, MLF1, MLF1-DT, GFM1, ENSG00000243675, IL12A, SMC4, LOC124900554, ENSG00000260572, SPTSSB, AC026353.1, ENSG00000206120, ENSG00000244039, AC026316.3, AC061708.1, KCNMB2, MFN1, GNB4, RPL29P34, MTHFD2P7, SOX2, B3GNT5, KLHL6-AS1, YEATS2, AC131235.3,
PSMD2, MAP3K13, TMEM41A, TMEM41A-DT, TRA2B, DNAJB11, TBCCD1, ENSG00000226652, RPL39L, CLDN1, GMNC, MB21D2, PLAAT1, ATP13A5, OPA1, EEF1A1P23, HES1, ATP13A3, ENSG00000233058, TMEM44, ENSG00000229334, FAM43A, RNU6-25P, SDHAP1, SLC51A,
AC092933.2, SENP5, ENSG00000289446, ENSG00000233487, ENSG00000272989, BDH1, FYTTD1, LRCH3, ENSG00000226435, ENSG00000291192, AC092574.2, PIGG, TMEM271, NEUID, SLC49A3, AC139887.1, ENSG00000289983, TMEM175, GAK, AC019103.1, RNF212-DT, ENSG00000273179, CTBP1-AS, NELFA, NICOL1,
ASPNAT, ZFYVE28, ENSG00000290180, HTT, HTT-AS, RGS12, ENSG00000248840, LRPAP1, ADRA2C, ENSG00000284727, ENSG00000290888, STX18, STX18-AS1, JAKMIP1, C4orf50, AC113615.1, ENSG00000279859, BLOC1S4, SORCS2, HTRA3, TRMT44, ENSG00000284636, ENSG00000284648, RAF1P1, HS3ST1,
ENSG00000287778, LDB2, LAP3, SLIT2, ENSG00000248343, PPARGC1A, ENSG00000289201, LGI2, SMIM20, LINC02506, TBC1D1, WDR19, ENSG00000249207, UBE2K, LIMCH1, BEND4, ATP8A1, ENSG00000260519, GNPDA2, OCIAD2, SPATA18, LOC107986281, FIP1L1, ENSG00000282278, PDGFRA,
RNU6-410P, KDR, TMEM165, SRD5A3-AS1, NMU, POLR2B, IGFBP7, IGFBP7-AS1, AC111197.1, LINC02271, ADGRL3, SLC4A4, AREG, ENSG00000249942, AC107072.1, ENSG00000233860, CCNI, ENSG00000289496, SCD5, SEC31A, HELQ, MRPS18C, SLC10A6, ENSG00000235043, PKD2,
AC131944.1, ENSG00000289034, SNCA, GRID2, ENSG00000248511, RAP1GDS1, ENSG00000289532, ENSG00000214559, TSPAN5, ENSG00000260641, ENSG00000249055, EMCN, ENSG00000248740, TBCK, AIMP1, RNU6-733P, ETNPPL, PLA2G12A, ENSG00000288685, LOC105377378, UGT8, AC106892.1, SYNPO2, ANXA5, AFG2A,
NUDT6, SPRY1, PGRMC2, SCLT1, C4orf33, PCDH10, PCDH10-DT, NOCT, MAML3, LINC02432, INPP4B, OTUD4, TMEM131L, TLR2, GUCY1B1, ENSG00000287226, NUDT19P5, LOC101928007, ETFDH, FAM218A, LOC391713, MSMO1, LINC01179, ENSG00000249623, ENSG00000289508,
ENSG00000289179, SPCS3, SPCS3-AS1, ENSG00000289149, VEGFC, CLDN22, ENSG00000283355, AC099343.2, AC093824.2, SLC25A4, FAT1, AHRR, EXOC3, ENSG00000221990, CEP72, TPPP, ENSG00000289088, BRD9, TRIP13, SLC6A19, TERT, SLC6A3, LPCAT1, ENSG00000288549, RN7SKP73,
LINC02112, MARCHF6, MARCHF6-DT, ROPN1L, ENSG00000250600, TRIO, ENSG00000287581, ENSG00000250247, ZNF622, ENSG00000289112, RPL36AP21, ENSG00000250984, AC034223.1, AC025754.1, TTC23L, TTC23L-AS1, SKP2, LMBRD2, ENSG00000248587, AC008964.1, RIMOC1, GHR, AC008945.2, AC008875.1, ENSG00000251131,
ANXA2R, NIM1K, HMGCS1, CCL28, C5orf34, AC114956.1, EMB, PARP8, ENSG00000289056, ISL1-DT, ITGA2-AS1, AC008966.2, SNX18, PLPP1, MAP3K1, LNCBRM, LINC02057, IPO11, RGS7BP, SHISAL2B, TRIM23, TRAPPC13, SHLD3, ERBIN, ENSG00000269961,
AC093523.1, AC010273.2, CCDC125, MARVELD2, MAP1B, PTCD2, LOC340090, BTF3, ENSG00000272525, FAM169A, ENSG00000271714, HMGCR, AC008897.2, F2R, ENSG00000225407, F2RL1, ENSG00000289924, AC108482.1, JMY, THBS4-AS1, SERINC5, ENSG00000288741, RASGRF2, ENSG00000251450, CKMT2,
POLR3G, MBLAC2, LYSMD3, NR2F1-AS1, SLF1, KIAA0825, AC025766.1, ARSK, SKIC3, RFESD, ERAP1, LIX1, RIOK2, AC008883.3, ST8SIA4, ENSG00000289912, MACIR, ENSG00000271849, SLC25A46, CAMK4, ENSG00000224032, SNORA13, EPB41L4A-AS3, EPB41L4A, EPB41L4A-DT,
PGGT1B, AC008494.3, TICAM2, ENSG00000249249, COMMD10, SEMA6A, SEMA6A-AS2, LOC124900192, DTWD2, SNCAIP-AS3, CSNK1G3, ENSG00000288766, ZNF608, AC109464.2, LOC105379158, GRAMD2B, MEGF10, MEGF10-DT, FBN2, SLC27A6, ENSG00000249312, ACSL6, ENSG00000231585, ENSG00000281938, PDLIM4,
SLC22A5, MIR3936HG, GDF9, UQCRQ, HSPA4, ENSG00000279691, AC113410.4, C5orf15, SKP1, PPP2CA, MIR3661, ENSG00000270177, ENSG00000272772, NEUROG1, ENSG00000274934, ENSG00000277524, AC106791.2, ENSG00000287067, FAM13B, ENSG00000246323, RNU6-1148P, NME5, AC104116.1, REEP2, AC113361.1,
PSD2, HBEGF, APBB3, SLC35A4, MIR6831, TMCO6, IK, NDUFA2, MIR3655, VTRNA1-2, DIAPH1-AS1, PCDH1, ENSG00000287726, GNPDA1, NDFIP1, LARS1, PPP2R2B, ENSG00000247199, ADRB2, AC116312.1, AFAP1L1, IL17B, CDX1, SPARC, MIR378H,
MRPL22, LSM11, AC025437.4, AC025437.5, LOC124901122, PWWP2A, CCNG1, ENSG00000254186, AC008705.2, ENSG00000253978, FBLL1, AC011389.2, SLIT3, ENSG00000253858, MIR3912, NKX2-5, ENSG00000289493, ENSG00000250256, FAF2, CDHR2, GPRIN1, RAB24, PRELID1, LMAN2, PRR7,
ENSG00000246334, DBN1, ENSG00000248996, B4GALT7, NHP2, ENSG00000289726, COL23A1, CLK4, ZNF454, ZNF879, ENSG00000290043, HMGB3P22, TBC1D9B, GFPT2, SCGB3A1, FLT4, LOC100420514, ENSG00000280161, LINC00847, HEIH, ENSG00000250222, AC008443.4, ENSG00000289842, ENSG00000261730, MIR6720,
AL031768.1, NQO2, NQO2-AS1, ENSG00000271361, ENSG00000288612, RIPK1, PXDC1, ENSG00000270504, RPS25P7, ENSG00000260239, NRN1, LOC105374901, AL136361.1, ENSG00000238221, ENSG00000219993, EEF1E1, ENSG00000265818, ELOVL2, ELOVL2-AS1, AL139807.1, NEDD9, LOC124900221, ENSG00000145979, ENSG00000289257, NOL7,
ENSG00000261071, CD83, RNU6-1114P, ENSG00000229931, ENSG00000289863, NUP153, ENSG00000272269, KDM1B, ENSG00000218976, RNF144B, MBOAT1, ENSG00000289981, ENSG00000233848, AL031767.1, ENSG00000289368, MRS2, ALDH5A1, GMNN, H4C2, HFE, H4C3, H3C4, H2BC8, H2AC8, H2AC9P

Transcription factor: TFAP2A (transcription factor AP-2 alpha)
